Gene list: PMC6547541-13059 2019 1713 MOESM2 ESM.xlsx-Deg DN-Unnamed 20
Species: Homo sapiens
Database: Enrichr library Rummagene signatures
Study: PMC6547541
Set type: gene sets mined from supplementary tables of open-access papers
Resource: https://rummagene.com/

Labelled down (66):
- ELP1 (elongator acetyltransferase complex subunit 1)
- EPO (erythropoietin)
- FLII (FLII actin remodeling protein)
- HAMP (hepcidin antimicrobial peptide)
- HCFC1 (host cell factor C1)
- HIF1A (hypoxia inducible factor 1 subunit alpha)
- HMG20B (high mobility group 20B)
- HMGA1 (high mobility group AT-hook 1)
- HNRNPUL1 (heterogeneous nuclear ribonucleoprotein U like 1)
- HSF1 (heat shock transcription factor 1)
- INHA (inhibin subunit alpha)
- INPPL1 (inositol polyphosphate phosphatase like 1)
- IRF7 (interferon regulatory factor 7)
- JUN (Jun proto-oncogene, AP-1 transcription factor subunit)
- KLF6 (KLF transcription factor 6)
- MAP3K5 (mitogen-activated protein kinase kinase kinase 5)
- MN1 (MN1 proto-oncogene, transcriptional regulator)
- MRTFA (myocardin related transcription factor A)
- MYBBP1A (MYB binding protein 1a)
- MYBL2 (MYB proto-oncogene like 2)
- NFKBIB (NFKB inhibitor beta)
- NME1-NME2 (NME1-NME2 readthrough)
- NME2 (NME/NM23 nucleoside diphosphate kinase 2)
- NME2P1 (NME2 pseudogene 1)
- NOS1 (nitric oxide synthase 1)
- NPAS2 (neuronal PAS domain protein 2)
- NUP85 (nucleoporin 85)
- OTUD7B (OTU deubiquitinase 7B)
- OTX1 (orthodenticle homeobox 1)
- PARP10 (poly(ADP-ribose) polymerase family member 10)
- PIM1 (Pim-1 proto-oncogene, serine/threonine kinase)
- PINK1 (PTEN induced kinase 1)
- PLA2G10 (phospholipase A2 group X)
- PLA2G1B (phospholipase A2 group IB)
- POFUT1 (protein O-fucosyltransferase 1)
- POLD1 (DNA polymerase delta 1, catalytic subunit)
- POLR2H (RNA polymerase II, I and III subunit H)
- PPRC1 (PPARG related coactivator 1)
- PRDM16 (PR/SET domain 16)
- PSMB10 (proteasome 20S subunit beta 10)
- PSMD3 (proteasome 26S subunit, non-ATPase 3)
- RAF1 (Raf-1 proto-oncogene, serine/threonine kinase)
- RBM39 (RNA binding motif protein 39)
- RBPJ (recombination signal binding protein for immunoglobulin kappa J region)
- RFX5 (regulatory factor X5)
- RPL39 (ribosomal protein L39)
- RPLP0 (ribosomal protein lateral stalk subunit P0)
- RPLP0P6 (ribosomal protein lateral stalk subunit P0 pseudogene 6)
- RPS2 (ribosomal protein S2)
- SAMHD1 (SAM and HD domain containing deoxynucleoside triphosphate triphosphohydrolase 1)
- SETD7 (SET domain containing 7, histone lysine methyltransferase)
- SHC1 (SHC adaptor protein 1)
- SIRT6 (sirtuin 6)
- SLC9A1 (solute carrier family 9 member A1)
- SMARCD1 (SWI/SNF related BAF chromatin remodeling complex subunit D1)
- SRCAP (Snf2 related CREBBP activator protein)
- TACO1 (translational activator of cytochrome c oxidase I)
- TARBP2 (TARBP2 subunit of RISC loading complex)
- TOB2 (transducer of ERBB2, 2)
- TRIB1 (tribbles pseudokinase 1)
- WDR77 (WD repeat domain 77)
- ZBTB16 (zinc finger and BTB domain containing 16)
- ZFHX3 (zinc finger homeobox 3)
- ZMIZ2 (zinc finger MIZ-type containing 2)
- ZNF444 (zinc finger protein 444)
- ZNF710 (zinc finger protein 710)
